# PD231400

Organism: Homo sapiens
Source: Probes & Drugs

Targets (20):
- KMT2A (lysine methyltransferase 2A): biochemical pActivity 4.55
- POLB (DNA polymerase beta): biochemical pActivity 4.6
- HSD17B10 (hydroxysteroid 17-beta dehydrogenase 10): biochemical pActivity 4.5
- CASP1 (caspase 1): biochemical pActivity 4.4
- TGR: biochemical pActivity 4.75
- RECQL (RecQ like helicase): biochemical pActivity 4.4
- PKM (pyruvate kinase M1/2): biochemical pActivity 4.45
- L3MBTL1 (L3MBTL histone methyl-lysine binding protein 1): biochemical pActivity 5.05
- IMPA1 (inositol monophosphatase 1): biochemical pActivity 4.9
- MEN1 (menin 1): biochemical pActivity 4.53
- MAPT (microtubule associated protein tau): biochemical pActivity 4.9
- APAF1 (apoptotic peptidase activating factor 1): biochemical pActivity 4.89
- ALDH1A1 (aldehyde dehydrogenase 1 family member A1): biochemical pActivity 4.85
- NR4A1 (nuclear receptor subfamily 4 group A member 1): biochemical pActivity 5.12
- PHKA2 (phosphorylase kinase regulatory subunit alpha 2): biochemical pActivity 4.8
- TP53 (tumor protein p53): biochemical pActivity 4.8
- USP2 (ubiquitin specific peptidase 2): biochemical pActivity 4.85
- NPSR1 (neuropeptide S receptor 1): biochemical pActivity 5.0
- FBXO3 (F-box protein 3): biochemical pActivity 5.25
- THRB (thyroid hormone receptor beta): biochemical pActivity 4.72
